Mllt3 (myeloid/lymphoid or mixed-lineage leukemia; translocated to, 3)
Mus musculus, TransmiR v3, ChIP-seq

Level 1: binding at a predicted promoter (92):
- mmu-let-7g
- mmu-mir-101c
- mmu-mir-1192
- mmu-mir-12181
- mmu-mir-12187
- mmu-mir-12197
- mmu-mir-12201
- mmu-mir-12205
- mmu-mir-128-1
- mmu-mir-1291
- mmu-mir-15a
- mmu-mir-15b
- mmu-mir-16-1
- mmu-mir-16-2
- mmu-mir-186
- mmu-mir-1893
- mmu-mir-1894
- mmu-mir-1898
- mmu-mir-1902
- mmu-mir-1903
- mmu-mir-1907
- mmu-mir-191
- mmu-mir-1931
- mmu-mir-1938
- mmu-mir-1945
- mmu-mir-1948
- mmu-mir-1955
- mmu-mir-1956
- mmu-mir-195a
- mmu-mir-1962
- mmu-mir-196b
- mmu-mir-1970b
- mmu-mir-1970c
- mmu-mir-21a
- mmu-mir-21c
- mmu-mir-26a-1
- mmu-mir-3058
- mmu-mir-3064
- mmu-mir-3069
- mmu-mir-3077
- mmu-mir-3098
- mmu-mir-3109
- mmu-mir-326
- mmu-mir-350
- mmu-mir-3535
- mmu-mir-378a
- mmu-mir-425
- mmu-mir-497a
- mmu-mir-5106
- mmu-mir-5119
- mmu-mir-5128
- mmu-mir-5129
- mmu-mir-5130
- mmu-mir-5134
- mmu-mir-5136
- mmu-mir-5615-1
- mmu-mir-5618
- mmu-mir-6541
- mmu-mir-6546
- mmu-mir-677
- mmu-mir-681
- mmu-mir-687
- mmu-mir-6916
- mmu-mir-6919
- mmu-mir-6926
- mmu-mir-6929
- mmu-mir-695
- mmu-mir-6951
- mmu-mir-6965
- mmu-mir-6967-1
- mmu-mir-6967-2
- mmu-mir-6994
- mmu-mir-7021
- mmu-mir-7038
- mmu-mir-706
- mmu-mir-7089
- mmu-mir-709
- mmu-mir-713
- mmu-mir-719
- mmu-mir-721
- mmu-mir-7227
- mmu-mir-7655
- mmu-mir-7666
- mmu-mir-7675
- mmu-mir-7b
- mmu-mir-8091
- mmu-mir-8095
- mmu-mir-8098
- mmu-mir-8106
- mmu-mir-8108
- mmu-mir-8120
- mmu-mir-9718

Level 2: binding at a promoter supported by high-throughput data (46):
mmu-mir-423, mmu-mir-693, mmu-mir-7020, mmu-mir-3084-1, mmu-mir-3473g, mmu-mir-7069, mmu-mir-6399, mmu-mir-697, mmu-mir-6359, mmu-mir-301b, mmu-mir-6942, mmu-mir-5622, mmu-mir-1839, mmu-mir-181b-1, mmu-mir-107, mmu-mir-6905, mmu-mir-3066, mmu-mir-27b, mmu-mir-7024, mmu-mir-3473d, mmu-mir-1960, mmu-mir-7219, mmu-mir-7672, mmu-mir-7665, mmu-mir-3473f,
mmu-mir-6984, mmu-mir-1964, mmu-mir-6932, mmu-mir-7682, mmu-mir-3092, mmu-mir-8115, mmu-mir-181a-1, mmu-mir-1951, mmu-mir-1950, mmu-mir-7119, mmu-mir-23b, mmu-mir-3084-2, mmu-mir-1947, mmu-mir-7661, mmu-mir-761, mmu-mir-704, mmu-mir-130b, mmu-mir-301a, mmu-mir-24-1, mmu-mir-7002, mmu-mir-692-1
